# GRACILE syndrome

Organism: Caenorhabditis elegans
Source: Alliance of Genome Resources disease annotations
Evidence codes: IEA electronic annotation

A mitochondrial disorder characterized by fetal growth restriction, aminoaciduria, cholestasis, iron overload, lactocidosis, and early death that has material basis in homozygous or compound heterozygous mutation in the BCS1L gene on chromosome 2q35.

Associated genes (1):
- bcs-1 (Mitochondrial chaperone BCS1): implicated via orthology, IEA based on BCS1 (Sce), BCS1L (Hsa), Bcs1l (Mmu)

Identifier: DOID:0111455
Synonyms: Fellman disease; Fellman syndrome; Finnish lactic acidosis with hepatic hemosiderosis; Finnish Lethal Neonatal Metabolic Syndrome; FLNMS; growth delay-aminoaciduria-cholestasis-iron overload-lactic acidosis-early death syndrome
Parent terms: is a autosomal recessive disease; is a hemosiderosis; is a cholestasis; is a syndrome; is a lactic acidosis; is a mitochondrial metabolism disease; is a Renal Aminoacidurias; is a Fetal Growth Retardation
